tac-1
Caenorhabditis elegans, WormEnrichr library PPI Hubs BioGRID 2018

Set type: interaction partners of the named gene

Genes (30):
- lin-36 (Protein lin-36)
- famh-161 (Protein fam-161)
- pat-12 (Protein pat-12)
- psr-1 (Bifunctional arginine demethylase and lysyl-hydroxylase psr-1;JmjC domain-containing protein)
- eif-3.D (Eukaryotic translation initiation factor 3 subunit D)
- lin-15B (Protein lin-15B)
- F36A2.7 (Cytochrome c oxidase subunit 4)
- rga-3 (Rho-GAP domain-containing protein)
- spk-1 (Serine/threonine-protein kinase spk-1)
- hsp-6 (Heat shock protein hsp-6)
- rsl-24D1 (putative ribosome biogenesis protein RLP24)
- dlg-1 (Disks large homolog 1)
- brd-1 (BRCA1-associated RING domain protein 1)
- unc-15 (Paramyosin)
- ntl-3 (NOT2/NOT3/NOT5 C-terminal domain-containing protein;Not3 domain-containing protein)
- zyg-9 (Zygote defective protein 9)
- dlat-1 (Dihydrolipoyllysine-residue acetyltransferase component of pyruvate dehydrogenase complex, mitochondrial)
- kxd-1 (KxDL domain-containing protein)
- klp-15 (Kinesin motor domain-containing protein)
- ddl-1 (WASH complex subunit homolog 3)
- npp-7 (RanBP2-type domain-containing protein)
- mig-5 (Segment polarity protein dishevelled homolog mig-5)
- utp-14 (Small-subunit processome)
- csn-1 (COP9 signalosome complex subunit 1)
- gei-4 (BZIP domain-containing protein)
- cogc-4 (Conserved oligomeric Golgi complex subunit 4)
- npp-10 (Nuclear pore complex protein Nup98)
- lin-37 (uncharacterized protein)
- zyg-1 (putative serine/threonine-protein kinase zyg-1)
- lmn-1 (Lamin-1)
